Organism: Macaca mulatta
Source: Gene Ontology annotations
Aspect: cellular component
Evidence codes: IBA biological aspect of ancestor; IEA electronic annotation

Genes annotated directly (1):
- BCL3: part of, IBA; IEA

GO term: Bcl3/NF-kappaB2 complex
A protein complex containing one Bcl protein and one or more copies of NF-kappaB2; formation of complexes of different stoichiometry depends on the Bcl3:NF-kappaB2 ratio, and allow Bcl3 to exert different regulatory effects on NF-kappaB2-dependent transcription.
Identifier: GO:0033257
Synonyms: Bcl3-p52 complex
Parent terms: is a I-kappaB/NF-kappaB complex
